# glutathione-disulfide reductase (NADPH) activity

Organism: Canis lupus familiaris
Source: Gene Ontology annotations
Aspect: molecular function
Evidence codes: IBA biological aspect of ancestor; IEA electronic annotation

Catalysis of the reaction: 2 glutathione + NADP+ = glutathione disulfide + NADPH + H+.

Genes annotated directly (4):
- TXNRD2 (thioredoxin reductase 2): enables, IBA; IEA
- TXNRD1 (thioredoxin reductase 1): enables, IBA; IEA
- TXNRD3 (thioredoxin reductase 3): enables, IBA; IEA
- GSR (glutathione-disulfide reductase): enables, IEA; IBA

Identifier: GO:0004362
Synonyms: glutathione reductase activity; glutathione-disulfide reductase (NADP) activity; glutathione-disulfide reductase activity; glutathione-disulphide reductase activity
Parent terms: is a glutathione disulfide oxidoreductase activity; is a antioxidant activity; is a oxidoreductase activity, acting on a sulfur group of donors, NAD(P) as acceptor
